Organism: Escherichia coli K-12
Source: Gene Ontology annotations
Aspect: biological process
Evidence codes: IBA biological aspect of ancestor; IEA electronic annotation

Genes annotated directly (4):
- glpA: involved in, IEA
- glpD (aerobic glycerol 3-phosphate dehydrogenase): involved in, IEA
- glpK (glycerol kinase): involved in, IEA
- gpsA: involved in, IEA; IBA

Further genes annotated to more specific terms (2):
- glpB
- glpC

GO term: glycerol-3-phosphate metabolic process
The chemical reactions and pathways involving glycerol-3-phosphate, a phosphoric monoester of glycerol.
Identifier: GO:0006072
Synonyms: glycerol-3-phosphate metabolism
Parent terms: is a alditol phosphate metabolic process
Child terms with annotated genes: glycerol-3-phosphate biosynthetic process (1); glycerol-3-phosphate catabolic process (5)
